# PMC9040018-mmc26.xlsx-CELPAG-MET MET

Organism: Homo sapiens
Source: Enrichr library Rummagene kinases
Set type: gene sets mined from supplementary tables of open-access papers
Resource: https://rummagene.com/

Genes (850):
SYNGAP1, PGK1, SPN, KPNA6, SKP1, ERRFI1, SOS1, CALM1, BACH1, CDK2, PKD1, H4C11, PTN, POU2F1, SOX1, RECQL5, RAI1, TP73, CDH1, APOE, H4C9, LRP1, FANCD2, TP53, FLOT1,
PLCG1, SNX2, TUBA3C, MAGED1, PSG4, BID, CCND1, PPARA, AMH, SLC25A4, PDIA3, UTP14C, APEX1, CTNNB1, RBBP7, FANCA, ITM2B, RACK1, NGF, FAS, AGTR1, TNFSF11, RPS6KA3, CCR5, PTPRS,
CSNK1D, PRSS1, ARNT, KNG1, RAD51, CDKN1A, CALM2, FRS2, LEPR, IKZF3, SHC3, LEF1, CASP3, POM121B, RGS16, RPL13, NEDD4L, PLD3, CLSPN, MICAL1, RAB8B, PRKCI, UBE2L3, PIK3R1, EEF1G,
CTSD, CSNK1A1, MMP13, LRP1B, ZNF219, BCAP31, MAPK8, CEACAM5, GTF2I, HBEGF, FYN, BCLAF1, F12, ADIPOR2, PECAM1, GIPC1, ATRX, FOXO4, CLDN1, NRP1, CLEC3B, APPBP2, ZPR1, APBB3, CEACAM7,
CASP8, CA12, MUC1, NUFIP1, HUWE1, TCF3, GNB2, PSG3, DSC3, CRYAA, VAV3, CAV1, BACE1, REL, MCM5, TNIP2, PLCD1, MAPK3, GADD45GIP1, FGFR4, SSX9P, MCM3, ABRAXAS1, ICAM1, FTL,
SELE, HIF3A, SMAD4, GADD45A, DMAP1, TP53BP2, ATP1B1, HSD17B10, COL18A1, SERPINA3, BMAL1, EEF1A1P5, NLK, ATR, INTS11, PPM1A, TGFA, APP, MYOD1, HSP90B2P, BECN1, MPP1, VCAN, SNCA, UBE2E3,
CASP1, H4C5, HBA2, CTNND1, NBN, BRCA2, CHUK, STK11, CTTN, PPHLN1, CLU, CBL, GBP2, CLTA, CFLAR, RAP1A, H4C12, PLEC, YY1, GFI1B, PTPRU, CREB1, RPS2, ABHD16A, BAK1,
CALR, MAGI2, HIPK1, GLB1, NKIRAS1, HSPG2, CREBBP, CEBPB, FOXM1, DNAJA3, NTRK1, DVL1P1, AXIN2, RELA, MAP3K14, NF1, H2AX, CDC34, LMO4, RUVBL2, WEE1, TUBB2A, TBK1, PTPRJ, JMJD1C,
ESR1, ZNF467, MNAT1, HOXA9, COMMD1, RRM2, FASLG, SNAPIN, STRADB, CSNK2B, HOXB7, CSNK2A2, UPF2, CDH15, CDK5, KDR, SIVA1, YES1, PITX2, JAK2, TFAP2A, SRC, CRYAB, HOXC10, CALM3,
LSM7, ANG, GSK3B, SEC13, COPS5, S100A7P3, CSF3R, STAT1, PSMB7, BAG6, PMAIP1, NCOA2, VRK3, DAP3, CTBP1, PRSS3, MX1, RTN4, CDKN2A, SH2B2, HSP90AA4P, DVL1, SMN2, MARK2, BTC,
CHEK2, DYNLL1, CSNK2A3, IQGAP1, TOB1, CBLB, H4C1, STAT3, CASP9, PKMYT1, S100A7, HRK, TLE1, STAT5B, ACTB, PSMB6, RAPGEF2, HGF, GRB10, LARP1, CDH5, PRSS2, NUCB1, NDUFA13, NR5A1,
JAK3, HAX1, CDH3, CRK, PRKAR1A, CTNND2, BUB1, TNK2, H4C3, MAPK1, H4C14, TIMP3, CIC, ACTA1, GLMN, MMP9, PRKAA2, ANTXR1, BMX, COL1A1, EGFR, PTPN11, CEACAM1, JUN, INPPL1,
MIDN, APAF1, HDAC2, PPID, UBE2D3, MED19, PARD3, NFYA, FES, CCP110, VIM, PRKCD, FOXO1, LSM4, PTPRZ1, STAT5A, FLNA, CALCOCO2, ATP5F1C, MMP14, EEF1A1, MAST2, NFKBIA, ELP1, CASP4,
PLK1, HABP4, PSMB1, GPC1, HSP90AA1, LSM1, ZHX1, BNIP1, YAF2, MCM2, CDH2, ERBB4, BTRC, CNR1, MVP, STUB1, BHLHE40, MYT1, ITGAV, DLG5, VPS11, MED21, SSX3, DOK2, RANBP9,
TUBA3D, CEACAM6, TJP1, MAPK6, EIF2AK2, H4C13, PTPN1, CSE1L, LSM3, SSX4B, H1-1, DHX9, GNAQ, PTPN2, APBB2, CEBPA, BRCA1, PSMB4, TUBA4A, AREG, HTT, IL7R, TGFB1, JUNB, CD4,
CAV2, HSF1, NPM1, RBBP8, TNC, FGF2, HDAC3, ACAN, ABL1, IL6ST, PDIA4, CD44, SCAMP1, E2F4, GNAI2, P2RY2, IL6R, NCSTN, PSMA4, POLR2A, GAB1, GATA2, PSMA5, KHDRBS1, PAX5,
SNRPD2, ITGB4, COL4A3, PTK2B, STAM2, COL4A6, POM121C, CHD8, CBLC, KRT17, CBY1, ATM, POM121, CAMK2G, SSX8P, MMP7, ELK1, LUM, EPB41, PAK1, IKBKG, MAGI3, APBA3, CEP55, ADAP1,
PDGFRA, DVL3, H4C16, SH2D2A, NAE1, XPO6, SEC31A, BAD, SQSTM1, MAP2K1, TUBG1, MDM2, NF2, COL4A2, H4C4, CAV3, PTPN14, ELF3, GRIK2, UBE2I, KPNA2, SPP1, RANBP10, ARHGEF1, ERBIN,
NMI, CLIC1, PLD1, MAGI1, COL4A1, ERBB3, HSP90AB3P, SACK1D, NR3C1, APBA1, FLT1, SMAD3, TRIP10, H4C15, ITSN1, MASP1, FKBP8, ITGB3, FBXL5, LSM6, APBB1, NCK1, RB1, TRRAP, HES1,
GBP3, PITPNA, EP300, PSEN1, ATF1, NCOA1, PSAP, VHL, PTPRC, PSG9, PICK1, CDK5R1, NCOR2, LAMA1, TGFBR2, UBR1, JUND, HDAC1, MAPK8IP1, SH2B1, CSF2RB, HGS, SNX1, CSNK2A1, RET,
ZNF148, SNX4, PIAS3, SSX2, MCM7, CCNA2, AURKA, PLXNB1, ACP1, FBP1, SPOCK3, HIF1A, PTPN18, RPA2, GRIN2D, HBA1, PSMA3, CD74, PTEN, FBXW11, CAPN1, DCLRE1C, SMAD2, CDC25A, GRB7,
SPTBN4, SOCS1, MAST1, PAX3, HSP90AB1, PSMC3, EGF, ARRB1, PLCG2, GAPDH, NEDD9, H4C8, JAK1, NFKB1, MX2, NELFB, GLOD4, KRT7, IL2RA, TP63, MATK, IL1RAP, SMARCA4, TSG101, CD82,
COL1A2, APC, IRAK1, GBP1, PRKACA, UTP14A, VDAC1, TGFBR1, DLG4, PTPN13, ATP1A1, KISS1, MED1, TPT1P8, RBBP4, CXCR4, ARRB2, GRB2, ERC1, MAP3K7, COL4A5, NKIRAS2, POLR2K, LCP2, TPT1,
CTNNBIP1, PTGS2, KRT18, RBM5, NUMB, RAD50, SOX17, STMN1, SMC1A, SSX7, HNF1A, KLC1, SSX2B, SRGN, FSCN1, EIF6, CCNB1, MAP3K5, GHR, ANK1, PSEN2, CASP6, HTRA2, ANXA1, MOAP1,
RAC1, BLMH, NFKBIB, APBA2, CHGB, VAV1, TP53BP1, USP9X, FLT4, BRCC3, UBE2L5, CSK, H2AC4, HMOX2, BRAP, FHL2, BNIP3, CDC37, TIMP2, MT-CO2, AR, EPS15, HSP90B1, CDK7, KIF23,
MMP2, SSX5, TUBB, VAV2, CAMK2A, UXT, YWHAZ, DCN, ACP3, ACTR3, SALL1, WIZ, MLH1, PTPN6, PSMA1, SSX4, BCL2L11, HIPK2, RIPK1, PSMB5, NCK2, RUVBL1, HNRNPAB, SPSB1, PSG7,
FBLN1, CCL7, SERBP1, PLD2, HCK, CDK4, SLC2A4, DCTN2, E2F1, DNM2, FRS3, GNA12, UBE2D2, PSG1, IDE, TBL1Y, SDC1, SUMO1, DOCK7, ITGB7, MAST3, RPS6KA5, H4C6, HMMR, ACACA,
EPHA2, AKT1, ZFYVE9, UBE2D1, TCF7L1, ITGA5, PSMA7, SHB, SMN1, PTK2, IL2RB, ARHGAP32, SYK, UBB, VEGFA, PYHIN1, SSX6P, ERBB2, IRS1, TIAM1, GSN, GNA11, GADD45G, HSPB1, DAB1,
SNCB, TOP2A, SHC1, ACHE, LYN, BARD1, EXOSC6, RPS6KA1, RBPJ, PITPNM1, HIF1AN, AXIN1, MCRS1, XRCC6, H4C2, NAA10, MOB4, BOC, COPS3, VEGFD, VCP, GNA13, KHSRP, PML, NRBP1,
CCNA1, KAT5, CASP5, DLG1, PXN, NID1, BCL3, TUBA1B, ETS1, HADHB, PTPRF, LDLRAP1, IFNAR1, HIPK3, EXOSC8, CTNNA1, EGLN2, TSHR, ACTL6B, FER, CDH24, S100A7A, PPP1CA, LCK, LSM5,
PIN1, CENPB, IFNAR2, SNX6, PKIA, MNDA, BNIP3L, RASA1, ARHGEF12, SSX1, IGF1R, SOS2, PER1, NGFR, IKBKB, NARS1, ARNT2, GRIN1, CHD3, NDN, XRCC1, C1QBP, MPP2, CAMLG, PKN1,
ELP2, AIMP2, RPS6KB1, EZR, RFC1, MMP1, NFKB2, ECT2, TMBIM6, GATA1, PCNA, PTMA, BCL2, PDGFRB, KRT1, RXRA, CCR1, MAP2K5, SFN, PTPRM, AVEN, BAG1, IGFBP3, LSM2, EPS8,
H2AC8, CENPC, INPP5D, PTPRB, DAPK3, COPS6, STAP2, NUMBL, PLSCR1, PSG6, DNMT1, IRS2, MAP3K4, TBL1X, PKP2, BAX, SLC3A2, MAP3K2, SP1, FGFR3, NHERF1, CDK6, ANXA5, CUL1, KRT8,
USF2, PIK3R2, KPNA1, COL25A1, BGN, CAPN3, VMA22, KIDINS220, PRKD1, PSG8, IL23R, BRIP1, PRKCA, RAD9A, PRSS3P2, MAP3K3, CTBP2, PTPRK, TCF7L2, DAXX, JUP, CDC25C, BCL2L1, MSH2, RNF126

Study: PMC9040018
